# Adenylate cyclase inhibitory pathway

Organism: Homo sapiens
Source: Harmonizome dataset Reactome Pathways
Set type: pathway
Association: protein-pathway associations from curated pathways
Measurement: association by literature curation

Genes (14):
ADCY1 ADCY2 ADCY3 ADCY4 ADCY5 ADCY6 ADCY7 ADCY8 ADCY9 GNAI1 GNAI2 GNAI3 GNAL GNAT3

Link: http://www.reactome.org/PathwayBrowser/#/R-HSA-170670
